# epidermal cell fate specification

Organism: Drosophila melanogaster
Source: Gene Ontology annotations
Aspect: biological process
Evidence codes: IGI genetic interaction

The process in which a cell becomes capable of differentiating autonomously into an epidermal cell in an environment that is neutral with respect to the developmental pathway; upon specification, the cell fate can be reversed.

Genes annotated directly (2):
- bon (bonus): involved in, IGI with yki PMID:36868234
- yki (yorkie): involved in, IGI with bon PMID:36868234

Identifier: GO:0009957
Parent terms: is a cell fate specification; part of epidermal cell differentiation
